Organism: Homo sapiens
Source: LncTarD

Positively regulated targets (1):
- KRAS (KRas proto-oncogene, GTPase): Pancreatic ductal adenocarcinoma, ceRNA(miR-96), cell proliferation(+);cell migration(+);cell invasion(+);apoptosis process(-); PMID 31325400

Targets, other relation (1):
- YBX1 (Y-box binding protein 1): Cancer, interact with protein, chemoresistance(+);p53 signaling pathway(-); PMID 27821766

Regulator (lncRNA or gene): TP53TG1 (TP53 target 1)
